# diabetes mellitus, type 2; hyperglycemia

Organism: Homo sapiens
Source: Harmonizome dataset GAD Gene-Disease Associations
Set type: disease
Association: gene-disease associations curated from genetic association studies
Measurement: genetic association by data aggregation from genome-wide association and other genetic association studies

disease cluster belonging to disease group metabolic (Genetic Association Database)

Genes (10):
- IDE (insulin degrading enzyme)
- HHEX (hematopoietically expressed homeobox)
- SLC30A8 (solute carrier family 30 member 8)
- CDKN2A (cyclin dependent kinase inhibitor 2A)
- IGF2BP2 (insulin like growth factor 2 mRNA binding protein 2)
- EXT2 (exostosin glycosyltransferase 2)
- CDKN2B (cyclin dependent kinase inhibitor 2B)
- CDKAL1 (CDKAL1 threonylcarbamoyladenosine tRNA methylthiotransferase)
- HNF1A (HNF1 homeobox A)
- GCK (glucokinase)
